Multiple Endocrine Neoplasia Type1
Homo sapiens, miEAA, MNDR precursor

microRNAs (139):
hsa-let-7a-1 hsa-let-7a-2 hsa-let-7a-3 hsa-let-7f-1 hsa-let-7f-2 hsa-mir-1-1 hsa-mir-1-2 hsa-mir-101-1 hsa-mir-101-2 hsa-mir-103a-1 hsa-mir-103a-2 hsa-mir-103b-1 hsa-mir-103b-2 hsa-mir-105-1 hsa-mir-105-2 hsa-mir-1184-1 hsa-mir-1233-1 hsa-mir-1233-2 hsa-mir-124-1 hsa-mir-124-2 hsa-mir-124-3 hsa-mir-125b-1 hsa-mir-125b-2 hsa-mir-128-1 hsa-mir-128-2
hsa-mir-1285-1 hsa-mir-1285-2 hsa-mir-129-1 hsa-mir-129-2 hsa-mir-1302-1 hsa-mir-1302-2 hsa-mir-1302-3 hsa-mir-1302-4 hsa-mir-1302-5 hsa-mir-1302-6 hsa-mir-1302-7 hsa-mir-1302-8 hsa-mir-133a-1 hsa-mir-133a-2 hsa-mir-135a-1 hsa-mir-135a-2 hsa-mir-138-1 hsa-mir-138-2 hsa-mir-151a hsa-mir-153-1 hsa-mir-153-2 hsa-mir-16-1 hsa-mir-16-2 hsa-mir-181a-1 hsa-mir-181a-2
hsa-mir-181b-1 hsa-mir-181b-2 hsa-mir-194-1 hsa-mir-194-2 hsa-mir-196a-1 hsa-mir-196a-2 hsa-mir-1972-1 hsa-mir-199a-1 hsa-mir-199a-2 hsa-mir-19b-1 hsa-mir-19b-2 hsa-mir-203a hsa-mir-218-1 hsa-mir-218-2 hsa-mir-24-1 hsa-mir-24-2 hsa-mir-29b-1 hsa-mir-29b-2 hsa-mir-30c-1 hsa-mir-30c-2 hsa-mir-3130-1 hsa-mir-3130-2 hsa-mir-3179-1 hsa-mir-3179-2 hsa-mir-3179-3
hsa-mir-320b-1 hsa-mir-320b-2 hsa-mir-320c-1 hsa-mir-320c-2 hsa-mir-320d-1 hsa-mir-320d-2 hsa-mir-329-1 hsa-mir-329-2 hsa-mir-371a hsa-mir-376a-1 hsa-mir-376a-2 hsa-mir-378d-1 hsa-mir-378d-2 hsa-mir-450a-1 hsa-mir-450a-2 hsa-mir-451a hsa-mir-486-1 hsa-mir-509-1 hsa-mir-509-2 hsa-mir-509-3 hsa-mir-512-1 hsa-mir-512-2 hsa-mir-513a-1 hsa-mir-513a-2 hsa-mir-514a-1
hsa-mir-514a-2 hsa-mir-514a-3 hsa-mir-515-1 hsa-mir-515-2 hsa-mir-516a-1 hsa-mir-516a-2 hsa-mir-516b-1 hsa-mir-516b-2 hsa-mir-518a-1 hsa-mir-518a-2 hsa-mir-519a-1 hsa-mir-519a-2 hsa-mir-521-1 hsa-mir-521-2 hsa-mir-526a-1 hsa-mir-526a-2 hsa-mir-548a-1 hsa-mir-548a-2 hsa-mir-548a-3 hsa-mir-548d-1 hsa-mir-548d-2 hsa-mir-550a-1 hsa-mir-550a-2 hsa-mir-550a-3 hsa-mir-550b-1
hsa-mir-550b-2 hsa-mir-663a hsa-mir-664a hsa-mir-7-1 hsa-mir-7-2 hsa-mir-7-3 hsa-mir-9-1 hsa-mir-9-2 hsa-mir-9-3 hsa-mir-92a-1 hsa-mir-92a-2 hsa-mir-941-1 hsa-mir-941-3 hsa-mir-941-4
